Transcription factor: DACH1 (dachshund family transcription factor 1)
Species: Homo sapiens
Database: ChEA3 tissue library, upper GI
Content: genes co-expressed with the factor in samples of this tissue

Co-expressed genes (300):
MTND2P18 RPS23P9 DND1 MTND2P22 CTAGE15 RP11-350E12.5 LSM3P5 HNRNPA1P67 SIRT4 FRG1CP ACY3 AKAP17A EXOC5 KDM4D CSRNP2 AC083873.4 PNRC1 KIAA1143 GOLT1B RNF39 DPP4 GABRA4 VAV1 TRIM45 CTAGE4
DNAL4 RP5-827C21.1 ARHGAP18 TMEM163 NACA4P RP11-353H3.1 RBFOX1 KCNG4 MAPKAPK5 CGNL1 PCYT1B LRP11 MYLK3 GALNT4 PRPS1 IMPACT RP11-542C16.2 RSBN1L RP11-481E4.1 OXTR LSM1 PDIA4 HNRNPLL UMPS SNX8
PRR23C RP3-520B18.1 PCDHB12 RPL36AP26 SSX1 CNR2 AC010287.1 GPR20 AC007906.1 PDS5B RNF187 SSBP1 RP11-369G6.2 CACNA1F RPL17P22 TMCO5B ZSCAN2 VAX1 GDAP1L1 ADRA1A RP11-159H3.1 RNF170 FAR2P3 ZNF101 EXOG
MTND4LP5 UPF3AP3 CYP21A1P KRIT1 RP4-778K6.1 TEFM PGBD2 OGA PLAAT1 MTRNR2L7 AC141586.5 SRRM4 NPM1P24 GRIN3B ETF1P2 NBN MORC1 PLK4 HSF2 NUP155 AC002310.17 GRM3 MIR1915HG ZNF662 CYTH2
RP11-29O13.1 HIC1 KIF5C QTRT1 CHIC2 BNIPL ZFP42 GOLGA2P9 NACA2 ATXN1 GNAI2 PSMD12 SLC10A1 ORMDL3 KANK3 ENSA SEM1 EIF5AL1 TARM1 OPCML CLIC2 PTK7 MTATP8P2 BAD AC023491.2
YAF2 FYRD1 CADM2 ZNF548 AC007229.3 TLE4 CCNH RP11-12A20.6 CNNM1 FAM180B C6orf163 SNX10 RP11-722G7.1 MT-ND4L SERPING1 RP11-50D9.1 RPL31P11 RP11-167N24.3 TMEM187 IGSF22 LURAP1L BLOC1S1 NIPSNAP1 THOC5 RPS21
RHOH MTCO3P12 UBXN11 CD3G ATP5F1AP10 GTF2A2 PTPRN2 SNX15 LIN7B COPS9 RPL13P6 RPL9P8 COL21A1 SLC25A11 PDP2 LGSN ST6GALNAC3 AKAP11 CCDC77 NUPR1 GASK1B PNLIPRP2 BPTF CRLF3 ASB9
NAALADL2 ATP5MG TRIP6 RP11-467L13.5 FBH1 PLVAP GALM PAFAH1B3 RPL12P38 LGI1 LIN54 GNG2 STAU2 KCNF1 SULF1 TNFRSF19 APOBEC3C SEC24D NDST4 MEX3A RP11-172F4.2 RWDD2A SLC25A48 DDX39A PTMAP4
SAP18 COA4 SHISA5 POLR3GL AL645728.1 RBM20 LETMD1 RPL36A RPLP0P2 LENG9 UACA CENATAC PSMD5 MOBP AP4S1 RP4-706A16.3 RFK CIP2A NDUFB4 TMEM62 ZNF480 PCDH17 ST8SIA4 SRRT RP11-465N4.2
FRMD5 RP11-574F21.3 GCLC NR1I3 CAMLG CYRIB GOLGA5 SMIM3 SRR RP11-452D2.2 GAS1 TMEM86A PLPPR4 ZNF185 STRN3 TMEM214 RPL31P61 DCAF4L1 SNRPD2 HPRT1P1 RP11-12N13.2 RP11-1134I14.6 TRBV12-2 OR4A12P IGHVIII-25-1
RP11-1360M22.2 CH507-154B10.3 OR2M7 RP11-468N14.10 OR4K13 IGLVI-63 POM121L12 TRBVA RP11-769N21.2 RP13-278H16.2 MED15P3 IGLV3-31 RP11-490D19.11 RP11-275A14.1 CCDC182 AC090955.5 XXYAC-YR12DB5.1 NMS AC004866.1 RP11-566F5.2 OR4A17P AC063976.2 OR4C46 RP11-183E24.1 MTND1P35
LL22NC03-123E1.5 CLUHP11 H2ACP1 OR4A42P RP11-359P14.3 RP4-608O15.4 LA16C-2F2.5 RP1-197O17.3 AP000567.27 CDRT15P2 RP11-286H14.2 OR4A21P RP11-282M24.1 RP11-351N4.4 CEND1P1 DEFB123 TRBV6-4 RP11-843B15.1 FGFR1 RP11-37O16.8 NMNAT1P2 OR51P1P CTD-2367A17.1 RP6-166C19.14 RP11-810K23.6
